Organism: Homo sapiens
Source: Harmonizome dataset GAD Gene-Disease Associations
Set type: disease
Association: gene-disease associations curated from genetic association studies
Measurement: genetic association by data aggregation from genome-wide association and other genetic association studies

Genes (7):
- HP (haptoglobin)
- ACTN3 (actinin alpha 3)
- GNB3 (G protein subunit beta 3)
- GABPB1 (GA binding protein transcription factor subunit beta 1)
- IL6 (interleukin 6)
- NOS3 (nitric oxide synthase 3)
- ACE (angiotensin I converting enzyme)

Set: elite athletes
disease cluster belonging to disease group normalvariation (Genetic Association Database)
